# metal ion transport

Organism: Bos taurus
Source: Gene Ontology annotations
Aspect: biological process
Further genes annotated only to more specific terms: 488
Evidence codes: IBA biological aspect of ancestor; IEA electronic annotation

The directed movement of metal ions, any metal ion with an electric charge, into, out of or within a cell, or between cells, by means of some agent such as a transporter or pore.

Genes annotated directly (1):
- TRPM5 (transient receptor potential cation channel subfamily M member 5): involved in, IBA; IEA

Genes annotated directly: involved in, IEA (32):
KCNJ1 KCNJ10 KCNJ15 KCNU1 LOC112441543 LOC512464 LRP2 NDFIP1 NDFIP2 SLC11A1 SLC11A2 SLC39A1 SLC39A10 SLC39A11 SLC39A12 SLC39A13 SLC39A14 SLC39A2 SLC39A3 SLC39A4 SLC39A5 SLC39A6 SLC39A7 SLC39A8 SLC39A9
SLC41A1 SLC41A2 SLC41A3 TMEM43 TRPM6 TRPM7 TRPM8

Identifier: GO:0030001
Parent terms: is a monoatomic cation transport
Child terms with annotated genes: transition metal ion transport (85); potassium ion transport (159); sodium ion transport (149); calcium ion transport (192); lithium ion transport (1); lead ion transport (2); magnesium ion transport (18)
